Organism: Xenopus laevis
Source: Alliance of Genome Resources disease annotations
Evidence codes: IEA electronic annotation

Associated genes (1):
- auts2.S (AUTS2, activator of transcription and developmental regulator S homeolog): implicated via orthology, IEA based on AUTS2 (Hsa)

Disease: autosomal dominant intellectual developmental disorder 26
An autosomal dominant intellectual developmental disorder that has material basis in an autosomal dominant mutation of the AUTS2 gene on chromosome 7q11.22.
Identifier: DOID:0070056
Synonyms: autosomal dominant mental retardation 26; autosomal dominant non-syndromic intellectual disability 26; MRD26
Parent terms: is a autosomal dominant intellectual developmental disorder
